# abnormal neural fold elevation formation

Organism: Mus musculus (genes given as human orthologs)
Source: Harmonizome dataset MPO Gene-Phenotype Associations
Set type: phenotype
Association: gene-phenotype associations from phenotyping studies of knockout mice
Measurement: association by various assays depending on phenotype

any anomaly in the process by which the lateral borders of the neural plate begin to migrate upwards to form the neural folds, caused by the proliferation of the underlying mesoderm (Mammalian Phenotype Ontology, MP_0004838)

Genes (10):
BCL10, CSNK2A1, GRHL2, HECTD1, LMO4, MIXL1, PAX3, POR, SMARCC1, TFAP2A

Link: http://www.informatics.jax.org/searches/Phat.cgi?id=MP:0004838
